Organism: Homo sapiens
Source: Human Phenotype Ontology gene annotations

Genes with this phenotype in their diseases (4):
- BHLHA9 (basic helix-loop-helix family member a9): mesoaxial synostotic syndactyly with phalangeal reduction (OMIM:609432)
- BMP2 (bone morphogenetic protein 2): brachydactyly type A2 (OMIM:112600)
- BMPR1B (bone morphogenetic protein receptor type 1B): brachydactyly type A2 (OMIM:112600)
- GDF5 (growth differentiation factor 5): brachydactyly type A2 (OMIM:112600)

Further genes annotated to more specific terms (24):
TBX5 HOXD13 GeneID:105259599 RUNX2 IGF2 GJA1 ATP6V1B2 DVL1 PUM1 MYCN SRCAP ERF WNT5A NIN GNB2 RAI1 HOXA13 ZRSR2 NOG RBBP8 PUF60 TFAP2B IFT140 ROR2

Phenotype: Aplasia/Hypoplasia of the middle phalanx of the 5th finger
Absence or underdevelopment (hypoplasia) of the middle phalanx of the little (5th) finger.
Identifier: HP:0009161
Synonyms: Absent/hypoplastic middle phalanx of 5th finger; Absent/small middle bone of pinky finger; Absent/underdeveloped middle bone of little finger; Absent/underdeveloped middle bone of pinkie finger; Absent/underdeveloped middle bone of pinky finger
Parent terms: is a Abnormality of the middle phalanx of the 5th finger; is a Aplasia/Hypoplasia of the phalanges of the 5th finger
Child terms with annotated genes: Short middle phalanx of the 5th finger (25); Absent middle phalanx of 5th finger (3)
